# malonyl-CoA synthetase activity

Organism: Arabidopsis thaliana
Source: Gene Ontology annotations
Aspect: molecular function
Evidence codes: IDA direct assay; IEA electronic annotation; IMP mutant phenotype

Catalysis of the reaction: malonate + ATP + coenzyme A = malonyl-CoA + AMP + diphosphate.

Genes annotated directly (1):
- AAE13 (AMP-dependent synthetase and ligase family protein): enables, IDA PMID:21642549; IMP PMID:26836315; IEA

Identifier: GO:0090409
Parent terms: is a CoA-ligase activity
